Organism: Drosophila melanogaster
Source: FlyEnrichr library GO Molecular Function 2018
Set type: genes annotated to a Gene Ontology molecular function

Genes (19):
- Cdc14 (Cell division cycle 14)
- CG10089 (uncharacterized protein)
- CG13197 (uncharacterized protein)
- CG15528 (uncharacterized protein)
- CG3632 (uncharacterized protein)
- CG7378 (uncharacterized protein)
- Mkp (MAP kinase-specific phosphatase)
- MKP-4 (MAPK Phosphatase 4)
- Mkp3 (Mitogen-activated protein kinase phosphatase 3)
- mRNA-cap (mRNA-capping-enzyme)
- mtm (myotubularin)
- Mtmr6 (Myotubularin related protein 6)
- PRL-1 (PRL-1 phosphatase)
- Pten (Phosphatase and tensin homolog)
- PTPMT1 (Protein tyrosine phosphatase, mitochondrial 1)
- puc (puckered)
- ssh (slingshot)
- stg (string)
- twe (twine)

Gene set: protein tyrosine/serine/threonine phosphatase activity (GO:0008138)
